Organism: Homo sapiens
Source: DisGeNET, all sources
Class: Neoplastic Process

Score 0.1 to 0.3 (2):
TP53 BRAF

Score below 0.1, mostly text-mined (40):
CDKN2A IDH1 CD34 IDH2 SMARCB1 TERT GFAP MGMT RAF1 AKT1 ATRX CDKN2B EGFR EPHB2 FANCA H3-3A H3-3B CXCL8 KRAS MDM2 CDK16 POLD1 POLE PRKACG MAPK1
MAP2K1 MAP2K2 MAP2K7 PVR TSC1 MOGS MAP3K14 QKI TLK1 TENM1 CILK1 ZHX2 TENM3 PBK CDK15

Disease: Pleomorphic Xanthoastrocytoma
UMLS: C0334586
